# embryonic cell line

Organism: Homo sapiens
Source: Harmonizome dataset TISSUES Curated Tissue Protein Expression Evidence Scores
Set type: tissue
Association: protein-tissue associations by integrating evidence from manual literature curation
Measurement: association by literature curation

Genes (12):
ACYP1, ARL8B, BRD9, COPE, ERO1A, GCNT2, GRAMD4, NR6A1, SFRP1, TLN1, UBXN8, ZNF501
